microRNA set: positive regulation of immune response (GO:0050778)
Species: Rattus norvegicus
Database: miEAA, GO Annotations indirect mature

microRNAs (1):
rno-miR-200a-3p
